Gene list: hsa-miR-410-5p
Species: Homo sapiens
Database: Enrichr library miRTarBase 2017
Set type: experimentally supported targets of a microRNA
Resource: http://mirtarbase.mbc.nctu.edu.tw/

Genes (27):
RNF115, GLRX5, BLTP3A, POU2F2, RPL13A, NDUFAF7, GNA13, MYO10, STAT3, LOXL2, RPL41, H1-0, SCD, MSR1, SRGAP2, CREBRF, TET3, CCDC149, RRM2, EIF2S3, PITPNM3, TECPR2, GTPBP10, STRIP2, ALDH9A1,
QRFPR, ZNF850
